GO term: forebrain ventricular zone progenitor cell division
Species: Homo sapiens
Database: Gene Ontology annotations
Description: The mitotic division of a basal progenitor giving rise to two neurons.
Identifier: GO:0021869
Parent terms: is a cell division; part of cell proliferation in forebrain
Child terms with annotated genes: ventricular zone neuroblast division (2)
Aspect: biological process
Evidence codes: IEA electronic annotation

Genes annotated directly (1):
- DIXDC1 (DIX domain containing 1): involved in, IEA

Further genes annotated to more specific terms (2):
FGFR2, DCT
